Organism: Mus musculus
Source: Enrichr library TargetScan microRNA 2017
Set type: predicted targets of a microRNA
Resource: http://www.targetscan.org/

Genes (1505):
Cyp4v3, H6pd, Fbxo24, Zfp46, Pigm, Gnl3l, C6ORF120, Hsdl1, Gcnt3, Slc30a8, Bhlhb9, Garem2, Iqschfp, Ddah1, Mid2, Add1, Cbx2, Susd6, Tfap2b, Kbtbd13, Tifa, Sgcb, Zfp112, Pcna, Mccc2,
Pkia, H2ap, TPD52L3, Pcdhga11, Galnt13, Iqsec1, Fgfr3, Ttc9, Dync1i1, Hipk2, Micu3, Btbd18, Cbl, Capn10, Gatad2a, Ptprz1, Lta, Rbm14, Ntsr1, Stard4, Kmt5b, Ldb3, Asb3, Tfcp2l1, Creb1,
Cep350, Armc8, Ccp110, Sprn, Psmf1, Qprt, Pds5a, Slain2, Bbip1, B3galt5, Tnks, Cnot7, Edn3, Igf2bp1, Akr1d1, NOTCH2NL, Sox4, Dnajc16, Cdc25b, Arnt2, Perp, POC1B-GALNT4, Thbd, Vash2, Pappa,
Kcnj14, Calhm1, Srprb, Ldlrap1, Oxsr1, Zdhhc2, Tmem181a, Glul, Runx3, Gripap1, Ptpn21, Rasa1, Mpp2, Angel1, Purb, Cttnbp2nl, Camsap2, Slc1a4, Swi5, Fancf, Gpsm1, Aif1l, Slc15a4, Pfkfb2, Cables2,
SPATA12, Kitl, Sertad4, Myrf, Frmpd4, Entpd1, Kcnj13, Pmp2, Strn, Ncs1, Vps13c, Map3k2, Gtpbp10, Cybb, Tbrg1, Sohlh2, Samd5, Ppat, Steap3, Zcchc3, Ntaq1, Pard3b, Ssh1, Exoc5, Creg2,
Chmp1b, Ppp2r1b, Eif1ax, Slc12a6, Zbtb44, Ngrn, Tbc1d2b, Hoxa9, Siah3, Cant1, Plp1, Gpr173, Gng2, Ctif, Helz, Clcn5, Klhdc10, Socs4, Pskh1, Glud1, Pabpc1l2b, Cacna1e, Rcor2, Apba1, Atrn,
Erbb4, Gipc3, Rfc1, Rims4, Rnf39, Acsf3, Atp6v1c1, Gpr12, Ttc39c, Gpd2, Rap1a, Aatk, Actr1b, Eif2s2, Mia3, Chd2, C6ORF106, Tmem94, Bltp3b, Msl1, Dbh, Hpgds, Fam199x, Pou2f1, Csnk1a1,
Smyd1, Urb1, Pak2, Sema6a, Ilf2, Irgq, Tbc1d8b, Ggact, Cfap97, Lpp, Adgrl1, Tmem250, ZNF236, Rdx, Tspyl5, Ube2w, Cenpq, Oprd1, Apol8, Lsamp, Lrrc19, Kcnip3, Sort1, Glrx5, Zbtb2,
Klhl13, Lysmd3, Dkk3, Piezo2, Clec16a, Ctbp2, Tmem26, Atoh8, Stxbp4, Arhgef17, Clrn1, Fam110b, Flna, Serpinf2, Celf1, Rcbtb2, Elmod3, Amotl2, Ms4a2, Treml2, Mfap1a, Nfam1, Cntn2, Cd6, Nasp,
Pgr, Nhlh1, Pcsk2, Bicra, Ppm1b, Cd83, Pcgf3, Rilpl1, Epha3, Lman1, Nudt16, Myh7b, Anks1, C8ORF44, Ctnnd2, Slc1a3, Tmcc1, Gabra4, Rps6kb1, Klhl21, Rpl7l1, Far2, Ccr5, Mybl2, Sack1c,
Mrpl57, Afg2a, Nol9, Adcy1, Jun, Hdac2, Slc1a2, Fuca2, Foxa2, Hacd2, Rbpj, Ints6, Sarm1, Papola, Ddhd1, Stx12, Limd1, Tent5c, Trim13, Tfb1m, Nipa2, Wwtr1, Otud4, Cacna1i, Actr2,
Lrrfip1, Cyyr1, Wdsub1, Hmg20a, Masp1, Ccdc106, Snx22, Csrnp3, Prdx6, Ablim1, Baiap2, Il2rb, Ccl19, Nptn, Ncmap, Usp18, Stn1, Qser1, Scnn1b, Sik2, Atp2b4, Il20ra, Lrrc20, Afdn, C4ORF17,
Slc17a6, Irs1, Pcdhga2, Klhl42, Hmgcl, Hic2, Evi5, C1ORF127, Angpt2, Kat6a, Mylip, Shisa6, Mfap5, Cnih3, Atf7ip, Rnf6, Serp1, Rpf1, Cdk12, Cenpp, Fam149a, Itm2a, Trp53inp1, Dnmbp, Hoxd11,
Tox4, OR11A1, Zfp667, Ptgir, Fam219a, Slc5a3, Papolb, Zfp553, Ccdc85a, Pou5f2, C21ORF62, Pkp2, Ank2, Lrig2, Taf7l, Ccdc88a, Pdzd11, Irak1, Ptar1, Il22, Abhd10, Aak1, Pank1, Cog3, Gria4,
Gja5, Lgalsl, Pls1, Cdc50a, Zdhhc18, Bcl2l1, Ocln, Cbfa2t2, Slc46a1, Kcnd2, Kif1b, Sele, Cab39l, Nectin4, Slc48a1, Il6st, Lif, Slc38a12, Cxcr6, Sez6l, Mex3a, Ppm1k, Arrdc4, Zhx3, Adm2,
Gprin3, Coa7, Nme7, Lsm12, Mbd2, Mtch2, Trmt10a, Slc35e2, Fpgt, Pcdhgb7, Capn7, Alg12, Trip13, Rnaseh2c, B3gnt2, Atmin, Tet1, Bahcc1, Tspan9, Msantd4, Clec2l, Rnf222, Rab5a, Mbl2, C15ORF38-AP3S2,
Tmem237, Borcs6, Tril, Arrdc2, Prkcb, C20ORF27, Chst11, Svip, Sox21, Ubxn7, Ppm1d, Cpn2, Slc26a4, Arsb, Pcdhga8, Bsn, Tctn3, Gpr153, Usp12, Aplnr, Mbtd1, Tnfsfm13, G6pdx, Tacc1, Meis2,
Slc7a14, Vwa5b1, Lrrc2, Ranbp6, Rnmt, ZNF831, Rbfox1, Scara3, Pcdhga6, Tmem108, Dennd1b, Fam13b, Myo10, Tmc7, Fras1, Amot, Elac2, Bnip3l, Mylk, Ubap1, Zfp148, Nucks1, Tasor, Nlrp3, Tma7,
Mtr, Vipr2, Cep85l, Fshr, Zxdb, AQP10, Wdr26, Zbtb16, Ascc3, Reep5, Rabep1, Trim9, Prkca, Mms22l, Smim14, Ddx5, Tmx4, Ube2k, C2ORF68, Nanp, Parp11, Jakmip3, Bmp6, Stx5a, Cnnm4,
Ndrg1, TMED7-TICAM2, Clic5, CYP2A6, Nus1, Sned1, Gal3st3, Glis2, Sord, Tmem107, C1qtnf7, Ola1, Tfam, Pcdhgb4, Zfp609, Lmnb1, Mpped2, Slc22a23, Xrn1, Trpm8, Cggbp1, Tspan2, THAP9, Ski, Rapgef5,
Fut9, Jmjd6, Slc15a2, Zbtb21, Ppp1r16b, Atad2, Cdk19, Hoxb5, N4bp2, Unc5d, Vim, CCL21, Tnfrsf8, Klf10, Kcnq1, Atg9a, Faim2, Nanos1, Nr1i2, Fgf15, Bhlhe41, Pcdhgb5, Zfp655, Kpna6, Pecam1,
Slc5a12, Mtm1, Ttc5, Pcdhgb1, Wscd1, Man1a2, Rffl, Agtrap, Gorab, Mecp2, Plekha2, Hpse, Clic6, Pcdhgb6, Chrne, Rgs3, Rbm33, Rbmxl1, Mtfr1l, Usp27x, Pkdrej, Spryd7, Wnk1, Sh3tc2, Slc11a2,
Fam13c, Abhd13, A4gnt, Dus4l, Lrat, Raver2, Gfpt1, Ticam2, Lhfpl2, Glyctk, Rab13, Golga7b, Phf6, Ezh1, Lrig1, Lzts1, TP53BP2, Arpp19, Rela, ZNF189, Tnks2, Ndor1, Tspan3, Stk17b, Pithd1,
Bcap29, Ergic1, Tll1, Ube2n, Sgcd, Sec24b, Serac1, Shc4, Sec22c, C9ORF47, Pde5a, Myocd, Septin3, Cyria, Kdsr, ZNF169, Slc39a11, B3gat3, G6pc1, Rmi2, Zfp354a, Scube1, Tmem63c, Ehd2, Stum,
Arhgap42, Stat5a, Nde1, Prkacb, Tmem260, C1galt1, Tram1, Rbm6, C6ORF89, Ptprn, Bcl6b, TIGD7, Cyp26b1, Sel1l3, Slc5a8, Gnb1l, Klf6, Cacnb3, Sfxn2, Tmco4, Tanc1, Chn1, Vwa5a, Zfp512b, Grik3,
Phf20, Pdha1, Ccdc93, Apobec2, Rras2, Tpd52, Cdcp1, Ston1, Ephb2, Tmem127, Nkd1, Septin8, Aldh9a1, Zfp704, Pdk1, Hars2, Atg13, Xpo5, Bcl2, Cacna1c, Megf11, Gask1b, Crls1, Gnb3, Zfp341,
Kif3b, Thap2, Ovol1, Atm, Hdac9, Stxbp5, Xpnpep3, Glis3, Nfia, Rhobtb1, Itgb3bp, Adamts18, Gpatch8, Fnip1, Cpa4, Eya3, Muc15, Pif1, Rassf10, Pakap, Abi2, Fcmr, Grm6, Tsc22d3, Mapt,
Efcab14, Rbfox2, Adgrd1, Smarca5, Slc15a5, Btg3, Pfkm, Cnnm1, Ap3s2, Lce6a, Pcdhgb2, Neurod2, Slc13a5, Dock3, St8sia3, Kcnh3, Cox10, Sestd1, Tlr2, Sorl1, Peg3, Otud7b, Mtmr10, Ankrd27, Col14a1,
Pik3r3, Fam168a, Sost, Srgap1, Bri3, Aebp2, Slc25a44, Phf21b, St8sia1, Aass, Otud3, Pcdhga3, Fmn1, Kdm7a, Arfgef2, Cbx5, Mmp16, Mmgt1, Ndc1, Mfap3l, Rgs6, Dtna, Ndst2, Actr3b, Nipa1,
Gfra1, Mettl9, Ttyh3, Caln1, Phf21a, Tuft1, ZNF839, Rufy2, Dpagt1, Rnf167, Ddr1, Fam216a, Apln, Ap3m1, Ipp, Gda, Syp, Pcdhga5, Lrrc51, Col4a3, Rrn3, Scgb3a1, Ndst1, Luzp1, PCDHGB3,
Zfp618, Smc1a, Rhot1, Tsen2, Spock3, Arhgef9, Jph3, Osmr, Lrp11, Denr, Nit1, Ip6k1, Rpp30, Nucb1, Usp47, Dst, Rab22a, B3galnt1, Emcn, Slc11a1, Pla2g15, Dennd2d, Kcnk15, Islr, Shisa3,
Traf6, Pard6g, NAT16, Nt5m, Lnx1, Hap1, Dkk2, Cd59a, Fgf12, Zfp541, Slc2a13, Dnaja3, Specc1l, Runx1t1, Gsk3b, Haus5, Cdk6, Scn4b, Zbtb42, Pcdhga10, Alg13, Gria2, Wnt4, Rhbdl1, Zc3h8,
Prdm2, Wsb1, CCDC169-SOHLH2, Ptp4a2, Bhmt2, Boll, Zfp770, Tmem170, Col9a2, Ralgps2, Crppa, Stard13, Ikzf4, Dab2, Oprl1, Fam91a1, Tm9sf3, Tom1l2, Pcdhgc5, Pex13, Mmaa, Gas7, Rrp7a, Atf7, Htra2,
Gpt2, Rnps1, Disc1, Rprd1a, Alg6, Kpnb1, Trim58, Nsd3, Hoxc5, Fgd6, Slco4c1, Grin3a, Trim39, Tmbim1, Pabir1, Epha7, Commd9, Flt1, Peli2, Bcl7b, Pi15, Lgsn, Antxr1, Plcg1, Hmgb1,
Slc35e1, Nfat5, ZNF205, Scn5a, Chmp4c, Gnao1, Trp73, Kif21a, Ntrk2, Tns1, Zfp750, Vps13a, Rmdn2, Plcxd3, Zfyve27, Nedd4, ZNF286A, Prdm1, Abl2, Srsf12, Fdft1, Mrps7, Fgr, Thap7, Hephl1,
Sfmbt2, Ppp1cb, Foxn3, Diaph1, Scml2, Col19a1, Col25a1, Nr3c1, Clasp2, Ppp3ca, Nup58, Cers6, Apol7a, Gpr26, Mesd, Pcdhga4, Vps53, Eif2ak1, Sox11, Col4a1, Sik1, Paqr8, Rgmb, Mcts1, Prmt8,
Mr1, Fam53b, Uba2, Tmem18, Ino80d, Smim15, Mcl1, Ube2ql1, Stau2, Kidins220, Dusp12, Cep68, Triobp, Il2ra, Gadl1, Agrn, Fbxw7, Cit, Rab3d, Gabrb2, Samd12, Dennd10, Ptpn9, Greb1, Unc5c,
Tmem207, Pclo, Fhod3, Sox7, Etv5, Uba3, Itpkc, Macc1, Ppm1e, Rbm41, Fzd4, Jmjd4, Ptgs2, Map4k4, Acvr2b, Rab5b, Map4, Ldlrad4, Adarb1, Extl3, Pla2g5, Notum, Lrit2, B3glct, Kmt2a,
Siglec1, Chl1, Usp13, Rtl4, Mospd2, Adgrg6, Megf8, Dpf2, Srsf9, Tfrc, Tafa2, Slc25a27, Ubr1, Nsd2, Tnfsf13, Rps6ka2, Dcaf10, Fam3c, ATP5J2-PTCD1, Kazn, Mdga1, Rgs5, Eps15, Bcl11a, Timp3,
Fam180a, Dgke, KIAA0355, Prnp, Cpeb4, Polr3h, Zfp322a, Tmem167b, Yars1, Zfp12, Arid5b, Hif1an, Pdk3, Tanc2, Mbtps2, Bola1, Arl3, Ppargc1b, Lhfpl3, Agpat3, Timm17a, Scml4, Hhipl1, Metap1d, CXORF36,
Has3, Klrg1, Acot13, ZNF233, Usp37, Tsn, Trarg1, Grpel1, Tnk2, Nfasc, Mep1a, Shc3, Aadacl3, Gpd1l, Pabpc1l2a, Prkg1, Kansl1l, Glra3, Fshb, Gcc2, APOL1, Tiam1, Apc, Scrn1, Jmy,
Etfa, Ca8, Trmt61a, Pptc7, Cldn18, Hsbp1, Gucd1, Cd200, Ndufa11, Nalf1, Pacc1, Clec4f, Kcnma1, Rrp1b, Egln3, Ppp1r1a, Trim44, Zc3h12c, Ppp2r2a, Plxdc1, Cycs, Papss1, Prkar2b, Pcdhga12, Gas6,
Cenpb, Apool, Arhgef18, Map2, Ccpg1, Rbms3, Lin28b, Mab21l3, Lsm14a, Uck2, Pcdhgc4, Nt5dc3, Sphk1, Pik3c2a, Hoxb4, Aff3, Dhcr24, Pitx2, Mindy2, Sapcd2, Unc13b, Onecut2, Tgfb3, Sec61a2, Mpeg1,
Stat3, Gabra1, Mxd4, Fry, Rho, Galnt4, Alkbh1, Mapk14, Phf20l1, Tbc1d15, Hdac4, Mpl, Frem2, C15ORF56, Clec1a, Gsg1l, Siglec15, Hoxd10, Bcl2l2, Kctd21, Dexi, Kif21b, Tmem50a, Trim68, Unc93b1,
Nhlh2, C5ORF30, Adra2b, Isca1, Zbtb1, Foxn2, Daam2, Ric3, Rasl12, Abi3, St6gal1, Phc3, Runx2, Sulf1, Armcx3, Trim21, Nt5c1b, Deup1, Pax9, Ccdc50, Parp8, Kpna4, Trp53inp2, Avil, Ptp4a1,
Cntln, C19ORF38, C3ORF18, Wnt5a, Pnma5, Zmat2, Zdhhc16, Ide, Numb, Dmrta2, Dok6, Ankrd33b, SLC35E2B, Igfbp5, Snx33, Brwd1, Lynx1, Ppp4r3b, Cpne5, Prrx1, Nnt, Rnf185, Smim12, Trim67, ZNF286B,
Rasal1, Fam169a, KIAA1324L, Pgpep1, Metap2, Gna13, Arx, Clstn1, Cd109, Casp3, Evi5l, Ppm1f, Cbarp, Hspa12a, Pkd2, Arfgap2, Epb41l5, Slc24a2, Hemk1, Gabpa, Paip2, Ptcd1, C2ORF72, Galnt10, Ppl,
Nexmif, Pknox1, Syn3, Ppp3r2, Nsfl1c, Fzd7, Derl3, Lancl2, Mrs2, Reps1, Spg7, C4ORF22, Pcgf5, Dnm3, Atrnl1, Plekhm1, Wipf3, Xiap, Aqp11, Gpr55, Tiparp, Lpin1, Gtf2e1, Jade3, Rlim,
Adh5, Syndig1l, Ctnnd1, D630045J12Rik, Brca2, Slc7a8, Pcdhgc3, Pde11a, Ahcyl1, Rnasel, Cd300lg, Cep44, Hoga1, Mbp, Cd55, Adamts17, Igsf3, Ube2g1, Klf2, Phka1, Hcn3, Dcbld2, Ahi1, E2f7, Gdap1,
Mitf, Pip5k1a, Lats2, Metrnl, Fam98a, Scai, Akt3, Ano5, Tcaf1, Vamp4, Kcnn3, Spef2, Mblac2, Xylt1, Grem1, Arl2bp, Mybl1, Rnf169, Reep1, Tmem65, Pgap1, Rxra, Rassf3, Catsperg2, Znrf3,
Gfer, Hectd2, Gck, Tmem235, Grm5, Tbc1d30, Smpd3, Limk1, Zic1, Cfap263, Gopc, Lin28a, Fcrl1, Pkib, Mcf2l, Nrros, Hycc2, Fam168b, Csrnp2, Srgap2, Afap1l1, Atp1b4, Smcr8, Ambn, Krt86,
Ufl1, Sorbs1, Scnn1a, Adgrf3, Tusc3, Ano2, Mical3, Stmn2, Acyp2, Npnt, Ccn3, Dpyd, Elk4, Smo, Psen1, Lgi2, Neo1, Slc9b2, Rnf121, Cimip2a, Nrsn2, Ubn2, Gpi1, Tnnt2, Proser2,
Spint1, Slc4a4, Mxd1, Chdh, Ndfip1, Fem1c, Sp3, CYP2A13, Tmprss5, Rcc2, Ptprb, Tjp1, Ypel4, Pcdh20, Ppp1r3d, Spire1, Dynlt5, Wasf3, Slc22a17, Nr2c2, Tmf1, Elac1, S100pbp, Pcdhga9, Grsf1,
Pbx1, Schip1, Tmem220, Shisal1, Vgll3, Kcnj10, Kdm5a, Ints7, Rnf40, Chd6, Zbtb45, Fut4, Inf2, Hey2, Creb5, Slc6a1, Adi1, Serf2, Tfap4, Asb14, Irag1, Orc3, Pxylp1, Adam12, Glb1,
Papolg, Sox12, Hpcal4, Hlf, Mtx3, Fbxw4, Ereg, Pcdhga1, Tk2, Mapda, Sema4a, A4galt, Isoc1, Fam219b, Atp7a, Vcpip1, Dcaf7, Ago1, Elavl1, Cntn3, S1pr2, Tulp4, Zxdc, Kctd11, Igf1,
Syt2, Bltp3a, Neurl1b, Ccdc149, Myef2, Tbc1d5, Rabep2, Ptprt, Mgat4a, Gucy2c, Tfec, Dclk1, Ptpru, Nceh1, Drp2, Tff2, Edem1, Armc7, Mlf1, Efs, Diras2, Usp14, Inpp5k, Col4a6, Smad7,
Aprt, Fgl2, Rps6ka3, Trpm3, Marchf6, Plekha6, Dazap2, Ankrd22, Cdk9, Ppp1r9a, Mpig6b, Acad8, Sp1, Pcsk1, Noazfp, Plekhm2, Fgb, Snx30, Alg2, Ror1, Cux1, Pcdh19, Fam163a, Eif4e, Mlec,
Igsf11, Mob3c, Ippk, Dnajc18, Eeig1, Cerk, Pdgfra, Vsig4, Kcnt2, Arhgap32, Tet2, Stxbp5l, Amotl1, Krt81, Rfx4, Rnf139, Dpp4, Sar1a, Fmnl3, Lyrm2, Kndc1, Utp15, Clec4n, Tox, Adcy6,
Faxc, Glipr1, Coa5, St6gal2, Erbin, Eda, Slc36a1, Isg20l2, Klf12, Men1, Rchy1, Ipo9, Ldaf1, Reg4, Ncapg, Col4a4, Clic4, CCL16, Map6, Sh3rf1, Chst14, Zfp568, Pcdhga7, Kctd2, Tnfaip8,
Dars1, Arel1, Naa40, Ric8b, Mtmr3, Fbln2, Hoxb9, Zdhhc3, Sfrp1, Nudt21, Ensa, Btbd3, Mettl21a, Ypel2, Kirrel3, C5ORF63, Thbs1, Ppil2, Spag9, Ubp1, Ralgps1, Pax3, C11ORF63, Foxf1, Chst3,
Csnk1g1, Lasp1, Gabrb3, Cplx2, Stk10

Gene list: mmu-miR-344f-3p
